# dense core granule exocytosis (GO:1990504)

Organism: Caenorhabditis elegans
Source: WormEnrichr library GO Biological Process AutoRIF Predicted zscore
Set type: genes predicted for the term from their co-expression with genes already linked to it

Genes (200):
aat-5, Y53F4B.12, nhr-6, ncx-4, sul-2, cpna-4, npr-2, cest-19, dmsr-5, lgc-58, C03H5.6, nanp-1, ndrr-2, tom-1, dop-2, unc-80, unc-104, arrd-17, gar-1, T28D6.5, cah-6, npr-3, cal-4, amt-3, gpa-7,
egl-36, T12A7.2, unc-41, tbc-8, unc-13, aexr-3, unc-2, glr-5, tax-6, madd-4, F54G2.1, dop-5, twk-2, lgc-56, rgs-6, abts-3, F20A1.4, sta-1, mgl-3, dgk-1, cpx-2, nep-26, pghm-1, W05H12.1, sue-1,
arrd-6, rbf-1, pitp-1, cha-1, rga-6, pde-1, eat-4, npr-16, Y54G2A.26, cab-1, F14B6.2, inx-1, frpr-18, cho-1, nlp-18, trk-1, trp-2, sol-1, seb-3, D1005.6, sad-1, nlp-8, syd-1, nlp-14, K09E9.4,
flp-18, frm-8, unc-7, ilcr-1, ccb-1, pll-1, ubc-21, nrx-1, glb-25, marc-5, unc-9, gbb-1, zig-5, unc-79, nlp-13, srsy-2, ZK265.7, dmsr-8, pde-3, ZC581.9, egl-21, tag-180, kvs-3, clh-2, F32B5.7,
H01G02.3, egl-3, egl-2, unc-77, unc-10, T13A10.2, unc-17, gnrr-4, nhr-157, cdka-1, gar-2, F19C6.3, npr-10, dop-1, ceh-24, VM106R.1, lgc-39, ptl-1, acy-2, tbc-16, kcnl-1, glr-3, crf-1, F21D12.3, shl-1,
snt-1, unc-25, ubc-17, rab-3, F28E10.1, sipa-1, nssp-70, DH11.5, nep-21, frpr-9, flp-1, mpz-1, F25E5.16, kin-1, F20D6.8, ida-1, H10E21.5, snt-4, unc-18, nca-2, nrsn-1, dyn-1, klu-1, nssp-60, pdf-1,
drn-1, avr-14, dop-3, ZK721.3, rpy-1, jnk-1, sng-1, cwp-5, jip-1, dgk-5, qui-1, prhg-1, ckr-2, gbb-2, sbt-1, rimb-1, F10E7.9, snt-3, ckr-1, glc-3, F54C9.7, twk-17, mfsd-6, lgc-46, R10F2.5,
cpna-5, T07F12.4, dgk-3, unc-1, tyra-3, pdfr-1, daf-5, glb-24, unc-64, unc-103, daf-37, nhr-1, aex-3, fbxa-222, clip-1, unc-43, nssp-61, cmk-1, ssr-2, npr-7, gpcp-1, pde-4, nep-11, fbxa-152, lge-1
